# SOX

Organism: Homo sapiens
Source: Harmonizome dataset MotifMap Predicted Transcription Factor Targets
Set type: transcription factor
Association: target gene-transcription factor associations predicted using known transcription factor binding site motifs
Measurement: association by computational motif search

Genes (34):
- CEP41 (centrosomal protein 41)
- CFTR (CF transmembrane conductance regulator)
- CYFIP2 (cytoplasmic FMR1 interacting protein 2)
- DDX42 (DEAD-box helicase 42)
- DIXDC1 (DIX domain containing 1)
- ERC2 (ELKS/RAB6-interacting/CAST family member 2)
- EVI5L (ecotropic viral integration site 5 like)
- FOXP2 (forkhead box P2)
- GALNTL6 (polypeptide N-acetylgalactosaminyltransferase like 6)
- GPR12 (G protein-coupled receptor 12)
- HBP1 (HMG-box transcription factor 1)
- HNRNPM (heterogeneous nuclear ribonucleoprotein M)
- HOXC4 (homeobox C4)
- IL1RAPL1 (interleukin 1 receptor accessory protein like 1)
- ITGB8 (integrin subunit beta 8)
- LRATD1 (LRAT domain containing 1)
- LRP1B (LDL receptor related protein 1B)
- MAP3K20-AS1 (MAP3K20 antisense RNA 1)
- MARCHF10 (membrane associated ring-CH-type finger 10)
- MAST4 (microtubule associated serine/threonine kinase family member 4)
- MIR4776-1 (microRNA 4776-1)
- MIR4776-2 (microRNA 4776-2)
- MVB12B (multivesicular body subunit 12B)
- NR4A3 (nuclear receptor subfamily 4 group A member 3)
- PHACTR3 (phosphatase and actin regulator 3)
- PIGV (phosphatidylinositol glycan anchor biosynthesis class V)
- PKIB (cAMP-dependent protein kinase inhibitor beta)
- RECK (reversion inducing cysteine rich protein with kazal motifs)
- RIF1 (replication timing regulatory factor 1)
- SH3BGRL (SH3 domain binding glutamate rich protein like)
- SLAIN1 (SLAIN family member 1)
- TMEFF1 (transmembrane protein with EGF like and two follistatin like domains 1)
- TRAF3IP2-AS1 (TRAF3IP2 antisense RNA 1)
- USP15 (ubiquitin specific peptidase 15)
